Set: Vaccinia virus hemagglutinin (gene: A56R)
Species: Homo sapiens
Database: Enrichr library Virus-Host PPI P-HIPSTer 2020
Set type: human proteins that interact, or are predicted to interact, with a virus or viral protein
Resource: http://phipster.org/

Genes (576):
WASF1 MDM2 KIR2DL3 ADGRA3 ARF6 BAG3 SCN4B COL14A1 PRSS3 MAG CD300C ULBP2 CCL11 HSPA5 SIGLEC15 CCL3L1 PSG9 IL15 SIRT1 TNFRSF10B PIK3R3 SPTBN1 ITGAL BAG6 CCR1
HSPA9 JAM3 IGSF11 YLPM1 HTR3A VSTM1 TIMD4 LEPR Q6P2N6 FBXW11 CD7 IGSF3 ITIH2 RAB34 PLAT BACE1 IFNA4 UBD KIR2DL2 LILRB5 GRB2 SLAMF7 NECTIN4 KIR3DL1 MST1L
CADM2 KIR2DS5 LILRB1 RHOA FCMR PIPSL VEGFD TMPRSS11F SPINT3 IL17A SLAMF9 CCL4L1 VARS1 PAPLN RAP2C MICA LYZ KIR2DS3 LILRA1 RRAS2 TCAP CUL1 COL20A1 RPS27A STAT5A
CDC42 VSIG4 HAVCR1 CD300LD COCH NPTN CCL22 LRRK1 DSCAML1 TRBC2 SPTAN1 KIR3DL2 THY1 PGF TREM2 CCL5 FCGR1A PSG5 CD8A CSF1 CTNNB1 STRN4 TRBV12-3 IQUB MET
UBQLN4 NRP2 CD19 LILRB4 HAPLN2 JAML F10 PRSS45P TREM1 VWA1 GABRB2 RPL13 ITGB7 NCR1 CCL7 CD4 LILRB2 TMPRSS11E UBFD1 EDIL3 GLRA4 CD200R1L HLA-B MDM4 A8MT79
CCL8 PLAUR CCL14 PIK3R1 TDRD3 IGFBP7 ELAVL1 RABL2B MEX3C GNB1 ITGAD AMY1A SLC7A14 VEGFA CCL13 CD1D EZR FAS FGFR4 RAB5C RHOH GNB2 SIRPG DDR2 SIGLEC1
IGSF6 FLNA RALA COL12A1 GNAL CCL3 RS1 RNF31 SIRPB1 HPN RAB9B CACNA2D4 ERBB2 PTPRG HLA-E MSN EP300 PLEC CD83 RAP2A PLAU GABRQ MXRA8 HMGB1 CD47
VIT CLMP PRPF40A ILDR1 ITGAE KLK5 CCL24 CD80 RAP1B PRSS3P2 CD3E CD300LG RAB10 STRAP HLA-A GABRP HRAS FCGR1BP TRDC FMNL1 TARM1 ITGB6 FCAMR DNAJC27 AMBP
TP53 TDRD6 CD101 RAET1L UBC MATN4 RAET1E FASLG MATN3 CEACAM16 RAP1A IL40 ITIH4 IL18BP SUMO1 MGMT CTSG VSIG1 IGF1R IL7R NRG2 EVL ITGA4 APOA4 CSNK2A1
MPZL1 ESAM PTPRJ PRSS1 AMY2B KIT VSTM2L PILRB IL34 IGFN1 RHOG DAAM1 INSR LMO2 EGFR TREML2 RAD23B GLRB CLCN5 TARS1 GLRA3 CRTAM STAT3 PSG2 CA13
VSTM4 TSHR ITGA1 CTLA4 CCL17 HTRA2 KIR3DP1 CALR CEACAM18 YWHAB HLA-C SIGLECL1 VWA5A CCL2 CEACAM21 KIR2DS4 TNFRSF1A VCP FN1 NCR2 TRIB3 GABRG1 CHRNA7 ERBB4 ITGB3
ADRB2 HHLA2 RAB13 LYZL2 LRP2 HSPA4 IGSF1 BLM LILRA5 GABRB3 TIE1 BRCA1 NCAN DSCAM PSG6 SLAMF6 RERG VWA5B1 LSAMP BTN3A2 IL2RA UBA52 LRRC24 PTCRA VWA2
UBTD2 KIR2DS2 HAPLN1 UBQLN3 CXCL5 KALRN HMCN2 CD300A CHRNA6 ROBO1 CD300E YWHAG BSG VWA5B2 CHAF1B SCN2B KLK3 GLRA1 JAM2 ICOSLG THPO KAZALD1 SIRPD FGFR1 NRAS
RAB18 PRKAA1 VSIG10 SLC7A13 HLA-F IL1B CLCA4 PALLD TMIGD1 YWHAE TMPRSS11D STAT5B TRBC1 MPZL3 NCOR2 ITGA2 GABRR3 NPM1 ITGB5 HMCN1 FSHR TNF DDR1 WDR47 MATN2
F3 CUL3 CD79B MYBPC2 SPACA3 CCL4 DIRAS3 PTPRF HEPACAM YWHAZ RHOC HLA-DRB3 NPHS1 PCSK9 UBB SLC7A3 ARHGEF11 COL6A6 PDGFRB TAPBPL ULBP3 STAM COL6A5 SMN1 PTPRB
HGF SRPK2 SRC COL6A1 RASL12 PFAS CD1B BCAM GABRR1 OCLN MPZL2 TTN RAET1G IGBP1 SIRPB2 UNC5C TMPRSS15 ZFAND4 CCL16 COL7A1 SQSTM1 VCAM1 ICAM1 ICAM5 LY6G6F
PRNP ITGA10 SFN MYBPHL UQCRFS1 GABRA4 RXFP2 UBTD1 SDE2 UHRF1 PSMD4 FLT4 DTL ARRB1 ESR1 VPREB3 FCGRT HLA-DMA CUL4B LYZL4 VSTM2B SUMO2 MCAM RAB33A CD244
ITGAM NEDD8 IZUMO1 CDK2 TLR3 VSIG8 PDE4D ARHGEF4 CADM3 RASD1 ICOS PSG11 CSF2RB TRIM28 CEACAM1 SIGLEC6 ITGB1 CD1C PFDN4 MAP4 HSP90AA1 CD8B DPP4 TRGC2 LAIR2
KLK1 TGFBR1 F5 LYZL1 STAT1 HTR3E STMN4 PSG8 HLA-DQB2 SCN3B AMY2A HLA-DRB1 VWF LTA RAB3A BTNL10P ERBB3 RAB26 RIT2 EPOR OR6S1 TBL1XR1 RBP4 VSTM5 RAB5A
PRSS2 LIFR PSG4 TRGC1 DCBLD2 FGFR2 CELA1 GSK3B KIR2DS1 AMHR2 MATN1 RAB19 HLA-DRA TRB MUSK ITGB4 BTN3A1 ICAM3 BACE2 REM2 MT-CO2 KDR TNNI1 CD274 IGSF5
GABRG3 KIR2DL5A CCL15 TRA CEACAM19 MPZ COL21A1 CD28 TMPRSS11B TREML4 PAN2 GPA33 CADM1 HLA-DRB4 HFE KIR3DS1 IGSF9 CD40LG CD79A KIR2DL1 ISL1 LINGO4 MT-CO3 SPACA5 ROR2
PDGFRL EML5 HLA-H ATP1B1 SLAMF8 CD200 RAB44 ARRB2 CD200R1 IGSF8 YWHAH ALPK3 B2M VEGFB CHRNA4 YWHAQ ATM ITIH5 SMAD3 ITGA2B MOG F9 ISG15 ALPK2 GABRA1
GTF2H2 CD226 RAB7A GABRE VSIG2 KIR2DL5B RAB38 PLS3 SIRPA COL22A1 APP HLA-G PTPRD DIAPH1 MFGE8 PDCD1 VWA3A SIGLEC11 ST14 RAB6B COL6A2 CEACAM4 FLT1 KRAS TRGV3
APC
